# response to sterol depletion

Organism: Homo sapiens
Source: Gene Ontology annotations
Aspect: biological process
Evidence codes: IDA direct assay; IEA electronic annotation

Any process that results in a change in state or activity of a cell or an organism (in terms of movement, secretion, enzyme production, gene expression, etc.) as a result of a stimulus indicating deprivation of sterols. Sterols are a group of steroids characterized by the presence of one or more hydroxyl groups and a hydrocarbon side-chain in the molecule.

Genes annotated directly (2):
- LYN (LYN proto-oncogene, Src family tyrosine kinase): involved in, IEA
- PIP4P1 (phosphatidylinositol-4,5-bisphosphate 4-phosphatase 1): involved in, IDA PMID:25035345; IDA PMID:29146937

Further genes annotated to more specific terms (9):
- SCAP (SREBF chaperone)
- INSIG2 (insulin induced gene 2)
- SREBF1 (sterol regulatory element binding transcription factor 1)
- ARHGEF10L (Rho guanine nucleotide exchange factor 10 like)
- SREBF2 (sterol regulatory element binding transcription factor 2)
- NPC1L1 (NPC1 like intracellular cholesterol transporter 1)
- ERLIN1 (ER lipid raft associated 1)
- ERLIN2 (ER lipid raft associated 2)
- INSIG1 (insulin induced gene 1)

Identifier: GO:0006991
Synonyms: sterol depletion response
Parent terms: is a response to stress
Child terms with annotated genes: cellular response to sterol depletion (9)
